microRNA set: diacyl lipopeptide binding (GO:0042498)
Species: Mus musculus
Database: miEAA, GO Annotations indirect mature

microRNAs (9):
- mmu-miR-7017-5p
- mmu-miR-466q
- mmu-miR-362-3p
- mmu-miR-467f
- mmu-miR-329-3p
- mmu-miR-124-3p
- mmu-miR-466f-3p
- mmu-miR-5627-5p
- mmu-miR-669c-3p
